Organism: Homo sapiens
Source: Probes & Drugs

Targets (5):
- ALDH1A1 (aldehyde dehydrogenase 1 family member A1): biochemical pActivity 5.15
- CYP1A2 (cytochrome P450 family 1 subfamily A member 2): biochemical pActivity 5.5
- CYP2C9 (cytochrome P450 family 2 subfamily C member 9): biochemical pActivity 5.2
- CYP3A4 (cytochrome P450 family 3 subfamily A member 4): biochemical pActivity 5.6
- HBB (hemoglobin subunit beta): biochemical pActivity 5.3

Compound: NCI60_021030
